negative regulation of DNA replication
Escherichia coli K-12, Gene Ontology annotations

Any process that stops, prevents, or reduces the frequency, rate or extent of DNA replication.

Identifier: GO:0008156
Synonyms: down regulation of DNA replication; down-regulation of DNA replication; downregulation of DNA replication
Parent terms: is a regulation of DNA replication; is a negative regulation of DNA metabolic process
Regulates: negatively regulates DNA replication
Child terms with annotated genes: negative regulation of DNA-templated DNA replication (10)
Aspect: biological process
Evidence codes: IDA direct assay

Genes annotated directly (1):
- cspD (DNA replication inhibitor CspD): acts upstream of or within, IDA PMID:11260474

Further genes annotated to more specific terms (10):
gyrA, argP, seqA, dps, hda, dnaA, rplB, sbmC, tus, dnaN
